Organism: Saccharomyces cerevisiae S288C
Source: Saccharomyces Genome Database phenotype annotations

Genes whose perturbation gives this phenotype (1):
- ATG1 (serine/threonine protein kinase ATG1): overexpression, classical genetics, SLAD supplemented with 1% ethanol, same results under nitrogen deprivation PMID:17890363

Further genes annotated to more specific terms (22):
- TEC1 (Tec1p)
- CAP2 (F-actin-capping protein subunit beta)
- RPL21A (60S ribosomal protein eL21 RPL21A)
- RPL34B (60S ribosomal protein eL34 RPL34B)
- ABP1 (Abp1p)
- MSM1 (methionine--tRNA ligase MSM1)
- BUD2 (GTPase-activating protein BUD2)
- BEM1 (phosphatidylinositol-3-phosphate-binding protein BEM1)
- ECM25 (Ecm25p)
- GAS1 (1,3-beta-glucanosyltransferase GAS1)
- ILM1 (Ilm1p)
- STE12 (homeodomain family transcription factor STE12)
- SPA2 (Spa2p)
- BEM4 (Bem4p)
- PEA2 (Pea2p)
- CHD1 (chromatin-remodeling ATPase CHD1)
- BNI1 (formin BNI1)
- TPM1 (tropomyosin TPM1)
- SEC66 (Sec63 complex subunit SEC66)
- BUD8 (Bud8p)
- YOR300W
- UGO1 (mitofusin complex protein UGO1)

Phenotype: filamentous growth: absent
Growth in a threadlike, filamentous shape.
Child terms with annotated genes: filamentous growth: absent (butan-1-ol) (18); filamentous growth: absent (ethanol) (2); filamentous growth: absent (hydroxyurea) (15)
